symbiont-mediated perturbation of host cellular process
Nakaseomyces glabratus CBS 138, Gene Ontology annotations

A process in which a symbiont alters or subverts a cellular biological process in its host organism. The host is defined as the larger of the organisms involved in a symbiotic interaction.

Identifier: GO:0044068
Synonyms: modulation by symbiont of host cellular process; modulation of host cellular process by symbiont; regulation by symbiont of host cellular process; regulation of host cellular process by symbiont
Parent terms: is a symbiont-mediated perturbation of host process
Aspect: biological process
Evidence codes: IMP mutant phenotype

Genes annotated directly (1):
- NOX1: acts upstream of or within, IMP PMID:38248926
